Gene list: GOBP_METANEPHRIC_EPITHELIUM_DEVELOPMENT
Species: Homo sapiens
Database: MSigDB 2026.2.Hs, GO biological process
Description: metanephric epithelium development
Exact source: GO:0072207

Members (22):
- HES5 (hes family bHLH transcription factor 5)
- LIF (LIF interleukin 6 family cytokine)
- WT1 (WT1 transcription factor)
- WNT7B (Wnt family member 7B)
- PKD1 (polycystin 1, transient receptor potential channel interacting)
- SLC22A1 (solute carrier family 22 member 1)
- PAX2 (paired box 2)
- SOX9 (SRY-box transcription factor 9)
- ACAT1 (acetyl-CoA acetyltransferase 1)
- PAX8 (paired box 8)
- POU3F3 (POU class 3 homeobox 3)
- UMOD (uromodulin)
- LGR4 (leucine rich repeat containing G protein-coupled receptor 4)
- SLC22A6 (solute carrier family 22 member 6)
- STAT1 (signal transducer and activator of transcription 1)
- SOX8 (SRY-box transcription factor 8)
- PKD2 (polycystin 2, transient receptor potential cation channel)
- AQP1 (aquaporin 1 (Colton blood group))
- HES1 (hes family bHLH transcription factor 1)
- OSR1 (odd-skipped related transcription factor 1)
- NPHS2 (NPHS2 stomatin family member, podocin)
- CALB1 (calbindin 1)
